Organism: Homo sapiens
Source: Enrichr library ENCODE TF ChIP-seq 2015
Set type: target genes near binding peaks of a transcription factor in ChIP experiments
Resource: http://genome.ucsc.edu/ENCODE/downloads.html

Genes (2000):
NDUFA10, MCCC1, TYW2, FBXO4, CRY1, PSMD3, FCGR2A, ZBTB3, NOP10, RUNDC1, SACK1A, DSCR9, IFT80, ZNF335, EXOC8, EXO1, IER5, RNASEH1-DT, ADAT2, FDXACB1, CENPS, RAF1, PAFAH1B2, CPLANE2, CYBRD1,
SERP1, NSMCE2, C16orf46, TBCC, LMO2, TMEM79, NUDT13, LOC643723, AIRIM, TSLIG3B, ANO8, FRMD8, ZNF133, CPNE1, ARHGAP1, CCDC163, BLOC1S5-TXNDC5, BPNT1, NBPF1, RPS15, SETMAR, CDCA2, MIR4515, PNPLA4, LOC152217,
WDR4, VANGL1, PSMB5, AUNIP, ZNF614, CCT3, EMC1, MAD2L1, GOPC, WDR31, MRPL30, ENDOV, DNAJC9-AS1, ALDOA, MFAP2, GFUS, TMEM147, ALKBH3, ZNF565, PAQR7, SNX3, ZNF786, CATSPERG, UBB, APBB3,
APTX, SEPHS2, PDS5A, THAP8, ATG16L2, MRPL47, SLC4A2, HNRNPA1, SEPSECS, NARF, PTPN23, NCLN, SLC39A9, CRLF3, ZNF284, MAPK14, ULBP1, FBXO38, UBE2B, SERTAD1, KAT5, TTC13, ASF1B, PAPOLA, UBAC2-AS1,
LOC100507003, MIR4664, VCP, ANKRD12, NECAP1, CRCP, KIAA0319L, ZNF398, MTFR2, KNTC1, GSK3A, COA5, PPP1R12B, HACD3, SRSF4, RBM14-RBM4, KDM4D, ST6GALNAC1, ABLIM3, SERINC3, LOC100505826, ZNF460, PDE8A, HEMK2, C20orf144,
GID8, LTV1, C10orf71, CLK1, DNAH14, YME1L1, TNKS2, LOC100507462, PTDSS2, HTATIP2, REEP4, SRSF3, PIGC, IFT20, ICAM1, NIP7, CCDC40, AASDHPPT, SUMF1, ZKSCAN5, REXO4, TM4SF19, TXNDC9, MATR3, COX19,
DNAJC24, KIF20A, LOC100499227, ZNF277, SNHG15, SNRPF, DYNC1I2, ALKBH6, LOC100507466, CLNS1A, RPL18A, WWOX, TTC33, GRWD1, MTPN, WDR33, CWC15, CACTIN, HMGCL, ATF2, EIPR1, PRPF6, ZNRF2, NDUFA1, ZBED8L,
TRIM5, GLB1, ZNF543, FASTKD5, POLR2K, TNFAIP1, SLC39A10, POLRMT, WDR24, DHX40, MIR18A, DNAJC27, MDH1, TMPRSS11F, ERMARD, EIF4EBP3, SWSAP1, RHOBTB3, LOC642852, BAGE3, ZNF77, PLAA, MFSD8, CDKN2C, ZSCAN29,
SEC24A, ADGRG3, FNBP4, GUF1, SBNO2, TRIB1, THYN1, TACO1, ESF1, RPS27, BAZ2A, LHFPL5, NIPAL3, MST1P2, MPND, DCAF17, POLR3A, ZNF749, ANXA9, CD59, C1D, ZNF789, NKIRAS1, PPP1R15B, TRMT1L,
RPF1, C5orf24, ZNF280D, PDCD10, WDR73, SF3A2, RSBN1, MFAP1, BANF1, GABPB2, ADIPOR1, ALAD, PGBD4, CENPQ, ZSCAN22, TMBIM6, MIR611, ZBTB4, MIR4727, SLC9B1, MIR3143, CEP152, UTP25, MRPL21, KRR1,
MRFAP1L1, INKA2, PWP1, MARCHF7, TBL3, ABHD18, MRPS30, ZBTB17, RAB11FIP1, AP3S1, APC, TMEM14A, DSCC1, WDR36, PDE12, DYNC2I1, H2BC11, ACTR6, POFUT2, CCT8, NDUFAF1, NOP16, NELFA, MPDU1, PRRC1,
SEC24B, NFX1, HSP90AB1, SASS6, LEO1, DCDC1, UBE2Z, SCAND2P, CEP104, CSNK1G1, CCNL1, PPP6C, SLC37A4, NQO2, SSRP1, PRDX5, ZC3H4, PSAP, ACAA1, PPME1, HINT3, ATP6V1G2, DNAJC28, LOC401052, PDE4A,
TIMM8B, AURKAIP1, ZNF226, CD320, AGPAT1, ZNF611, PARD6A, CMC1, SMARCD3, TRAM1, MRPL40, PARL, HMGXB3, SNORA65, HS1BP3, TM9SF4, RIOK1, USP21, TMEM258, LAMTOR1, TMEM41B, VPS33B, FBXW11, MRPL1, KXD1,
ANAPC16, MFN1, NDUFB5, FAABTP, MLF2, SPG11, SCAP, ATP5IF1, ZBTB14, SEC61G, ALDH16A1, IKBIP, ELP6, ZNF628, FBXW5, ZNF764, RRN3, RPS5, MBTPS1, BORCS7, LCN2, FZD8, NDUFAF6, FNIP1, HSPA5,
RINT1, TBKBP1, CBX1, SDHAF1, DHFR2, PCED1A, FBXO22, RNF11, MC1R, SART3, LRG1, BAGE4, TPK1, PUS7L, METTL14, HYAL3, ZNF485, IFITM1, SF3B6, TRMT13, MIMS1, TARS2, LRRC25, WDR13, RPP40,
CACUL1, RAD50, SPC24, CSRNP2, SNRPB2, MND1, RPL34, RLF, RSPH3, ZNF772, AP1G1, LOC100294362, HSPBAP1, BIRC5, CAPZA1, CRYBB1, TXLNG, DDX20, ATP5ME, MIR648, UBQLN1, PRSS8, INTS6L, AKT1S1, PRPF3,
CRKL, RRP1B, FAF2, NOLC1, KLHL24, LRRC47, SAE1, RPS8, HNRNPH1, ASPM, MICAL3, ZNF230, PEF1, CUL4A, STAM2, TMPO, CDC50A, LUZP6, NME1, CENPW, CNBP, CDC25C, TBX6, ATG5, PPAN,
SDSL, ITPA, POLR2M, ANAPC10, NFKBIB, CTU1, SELPLG, HEXA-AS1, LOC100133445, ADK, SPI1, LCMT2, RBM45, RNF130, RFXANK, SRSF2, UBE2D4, BPHL, ELOVL5, INPP5B, BORCS8, UBAC2, ABCA17P, CBLL1, PTRH1,
ZNF546, ZNF2, LRRC57, KIFBP, LOC727710, KDM1A, HARS1, CDK5, RPL9, MICOS13, GUSB, ATP5F1C, FTSJ1, CLPP, SPDYC, SLC23A1, CLP1, LINC00339, AARSD1, LOC339290, WASHC5, WDR81, MRPL4, DYNLRB1, NUP62,
ZNF785, DNAAF19, SEC13, C8G, ATR, MED21, NFYC, KIN, VTA1, MFSD1, CENPF, MIR4710, FAM216A, NUP85, ENTPD4, NUDT17, RPL23, LDHA, SELENOI, KHDC4, TOR3A, FBXO9, FOXA3, IMPACT, H2BC26,
GTPBP3, SLC25A51, RPL5, LINC00526, EEF1G, ZNF215, ZFP1, GORAB, METTL4, C11orf71, HSPB1, NAA15, CDK2AP2, FITM2, FSAF1, DAGLB, FYTTD1, CCDC86, PNPT1, SCLT1, MCRS1, SPC25, BRD8, COQ3, APOL1,
METTL3, TXNL1, PEX10, CHMP3, MALAT1, AFG1L, SNORD102, NEAT1, DGAT1, NUDCD2, ARIH1, KIF14, ZNF674, CATSPERD, BTN2A3P, DNAJC16, NAXD, GMNN, CCDC142, MIR196A1, SNHG7, COQ6, SLC25A44, RRP12, HYPK,
IMMP2L, PPP5C, EPS8L3, GAS5, ZNF48, LGALS12, EME1, RTEL1, ZMYM1, INTS6, LYPLAL1, LINC00482, VRK2, PAQR8, FKBP5, ASCC1, SYTL1, SF3B5, ABCA15P, SNX29, LOC256880, ZNF391, LOC729156, CYREN, DEF6,
ADTRP, H2BC17, PXMP4, PAF1, COPS2, VAV1, HNRNPH3, CCDC9, MYL4, RFC1, MTMR2, URGCP, CAGE1, RPL36A, ZNF204P, DOCK4, LPCAT2, DCAKD, BAGE2, TRAPPC9, INO80E, PSME3, PSMA5, OARD1, IMP4,
PTRH2, JMJD1C, HMGB1, RIDA, CTU2, PHKG2, ANGEL2, DPH7, ATP6V1C1, APBB1, ZMYND8, LENG8, VPS45, ABCA11P, GPATCH8, C2CD5, CSTPP1, TSNAXIP1, RARS1, CBFA2T3, PTRHD1, CFAP61, GOSR2, WASHC4, LOC401431,
MOK, AHI1-DT, CLSPN, ACAD9, IFNAR1, OCIAD1, MRPL16, NVL, GLB1L, RACK1, MAP3K6, PEX13, CLPB, NAA25, DUSP18, AK2, PLS1, WDR55, NMI, KLHL20, EIF2B4, ZNF774, RPL13AP5, CFLAR, KCTD13,
VDAC2, NOP14-AS1, SRP68, H3-3B, UBR2, PPM1F, TSNAX, OGT, TRIP4, BAGE, PRRC2C, H4C4, ENDOG, PLPBP, ABCA2, GORASP2, ELP2, MED27, COL6A4P1, LOC100506025, OSGEPL1, MRPL42, SLC3A2, ZNF169, PHACTR4,
NR4A3, HEXA, OSBPL7, RBM14, NME7, ANKRD39, MYDGF, MRPL18, C1orf216, FLJ34208, KIF22, PLK4, CYP26A1, CCDC117, IQCC, GLOD4, IGHMBP2, NADK, KTI12, PACC1, TANGO6, C4orf33, ARFIP1, MLH1, FKBP14,
CHTF18, TRIAP1, AGK, DR1, SLC25A45, PNKP, MRPL27, TCP11L1, GTF3C4, VPS51, AHCYL1, FAM222B, GCHFR, CDC26, RUNX1, ARL6IP4, GTF2H5, LYRM4, PNISR, MTRES1, SARS1, VASP, TOR1AIP1, CIAO2A, LOC100129726,
RBM4, BCL2L1, C19orf53, COG7, TMEM141, C1QBP, MICOS10-NBL1, REX1BD, C14orf119, RARS2, LRRC8C, RSPH14, ODF2, CDC123, DDI2, LSM10, OXLD1, TMEM234, BNIP3L, LUC7L, RBM42, COG5, SCAMP4, DEGS1, PPIG,
NME1-NME2, MATCAP1, VPS11, RNASEH2C, DYRK1B, PSMD5, EXOSC9, BAZ2B, PA2G4, RPL13, GSTK1, SEC22B, ERCC6L2-AS1, SART1, SLC60A2, TBC1D12, LOC100505549, RPP14, TUBG1, MED7, OIP5-AS1, SCAMP5, AGPAT5, FAU, ANKRD54,
MRPL17, EXD2, CIAO2B, ZNF146, ANKRA2, DNASE2, LOC100132356, HEATR1, SCRN3, H2AX, ZNF689, GPX4, LOC729852, UBR1, RUVBL2, ABCB6, EPM2A, WDR48, MIR3124, INO80C, LATS1, SETD4, HACL1, TMEM208, HNRNPF,
HARS2, SELENOK, DNAJC14, MUL1, RAD54B, TSPEAR-AS1, LARS2, EFCAB11, RPUSD2, DSC2, BBS1, PKD2L2, HLTF, LOC100129518, YIPF5, ZNF644, SUPV3L1, CTSH, ZNF292, AP4E1, DNAJC9, LRIF1, FMC1, DLAT, METTL5,
TMEM167B, DYNC2I2, NDC1, GABPA, NKAPP1, NAGK, TAMM41, TAF11, ALG8, MED11, MRPL11, LYL1, XRCC2, GSTM4, MAK16, DDX19A, IP6K1, SETDB1, NCBP2, ARMC8, OTUD3, DDX31, GP6, LOC100130581, PAGR1,
RAB14, RAD9B, POFUT4, RPS9, ARSK, TPD52L2, RPRD1B, EREG, RPS26, MED15, MIR4519, ALKBH5, STK16, SPCS1, COA6, SRSF7, PEX26, LOC440600, ANKRD13C, PRSS21, EPCIP-AS1, PAFAH2, ZNF576, GRHPR, TUFM,
RTEL1-TNFRSF6B, RANBP3, HECTD3, NUBP2, MPZL3, SUMF2, LOC285375, TANGO2, CHRNE, ATG14, CRYAB, MVD, TBX1, SMIM12, SPMIP8, MIR3655, CREB3L2, SNX5, ZNF670, RPL8, LOC100505687, TRIM58, RPS10, TSPAN1, ZNF324B,
APBA3, WDR18, CYB5R4, TMEM198B, SMIM7, MRPS21, RBM48, ARPC1A, SLC1A5, CCNB1, EPRS1, MED18, SPIRE2, BCL7C, MRPL20, DPH6, SLC33A1, BCL2L12, RPL36A-HNRNPH2, HELB, DCUN1D5, TLE6, ACP2, HNRNPA1P10, SLC30A5,
RNMT, GPATCH3, POLA2, GTF2B, MESP2, COX6B1, POLR2A, ZFP64, ZNF595, USF1, ZNF441, SUB1, SPRTN, TMEM168, COG8, SLC25A19, FAM174C, METAP1D, DNLZ, METTL25, SPATC1L, GABPB1, IL4I1, LIPT1, ARL2,
AAAS, LGALS8-AS1, TPR, RAD52, VPS33A, NPAT, PDZD9, TPGS1, RNASEH1, GINS4, KLF1, STMP1, DNAI4, MED29, SNORD104, CFAP210, ATP6V0E2, R3HCC1L, SMG5, RPTOR, PCIF1, TEFM, UBLCP1, AP4B1, ZDHHC16,
RFC4, LOC100132774, GOLGA4, LOC283050, CRYZL1, SLC25A4, GORASP1, ZNF34, TSPAN32, LOC401588, NMNAT1, MMACHC, MGA, MYLK-AS1, DSCR8, SDHD, SNHG9, FAM76B, MIR4732, CHD9, ERAL1, C5AR2, RPL17, ENY2, TBC1D15,
AP3M1, RO60, DYNLT2, HSPA9, TBCD, COXFA4, PRMT2, FEM1A, LOC728066, TRA2B, YJU2, PLA2G15, LAGE3, LTK, DPH2, UTP11, TBC1D7, LOC100499177, KIF24, RBM5, NLE1, KPTN, SIPA1L3, PEX6, HAGH,
CENPS-CORT, P4HA1, DYNLT1, SNHG4, HNRNPUL2, UNC93B1, RRP15, PMS2P3, HROB, CEP95, LETM2, YBEY, PRDX4, IRAK2, MKRN2, KIF2C, GPR19, MTF2, TTC4, NASP, EIF4E, CHMP1A, HNRNPA3, MUTYH, C1QL4,
COX18, GNG10, NUP43, SYMPK, SPATA33, MOB3C, HNRNPUL2-BSCL2, DLD, CMTR2, CTSA, HDAC3, ZC3H15, MRPS18A, ARHGDIA, DHTKD1, SNORD12C, BBS5, HPD, ZNF444, CYSTM1, TOR2A, COG1, THAP1, MEIS2, ZNF174,
PROSER3, MIR1207, EIF2D, RNPS1, C1orf220, SLC16A1, VPS4B, ZC3H8, KHDRBS1, LRRC4C, CEP135, THADA, DDOST, CENPL, DIDO1, NAE1, TUBB3, POLK, MAN2C1, REEP5, ARL4A, MDN1, PITPNA, LOC100130987, ADAMTS6,
IPO13, EEF1A1, RWDD1, PEX3, BLOC1S2, PSMA2, MAPKBP1, RPL23A, MIR141, ACAD8, PAK1IP1, SARAF, CYB561D1, TSEN2, SSBP2, TYW5, DCLRE1B, ETS2, BLCAP, MAPDA, NDUFA2, SMDT1, DCP1A, CDK5RAP1, NR0B2,
ZNF770, HMBOX1, DFFB, PPP2CA, GTPBP10, CIRSR, LOC286190, EGLN3, PPP1R15A, KLHL27, CYP51A1, SRSF10, TTC16, STOML2, NDUFAF5, LEKR1, UBXN4, CTDSPL2, SYS1, CHMP2A, PHLDA2, CALB2, NUP35, PDCD2L, LINC01530,
TXNRD2, HDAC8, MITD1, MTF1, SZRD1, MGC16703, JUNB, WDCP, STAMBP, BLTP3A, RHOT2, XPO4, RAB30, JPT1, C1orf50, SELENOT, SLC35A4, SCNM1, TBL1X, MIR17, H2BC12, NOD1, MIER1, LOC100505681, TNFRSF1A,
LOC644656, RSL24D1, TMEM115, BUB1B, ADAT3, H2AZ1, LOC100506804, KPNA6, RPL22L1, THNSL1, BNIP2, RABIF, POLR3C, SRSF5, DARS1, LRRC8B, PLXNB3, TGFB2, ANKRD13C-DT, MKNK1, RPL10A, FRG1BP, CENPU, REPIN1, POP4,
RBM12, RPL31, NDUFA5, LAMTOR5, TREX1, ZNF747, RFC2, TMEM18, GHRL, PTER, COG2, NUP54, CBX3P2, STXBP3, CFAP263, ZNF408, UNC50, TSLIG1, ACIN1, CILK1, SP9, EIF3E, TOMM20, RPS6KA4, UBN2,
SNORD74, C6orf89, DNPH1, DFFA, ALAS1, MIR632, SDCCAG8, ASH2L, BCL2L13, MAGOH, HLCS, CEP170, RWDD2B, CDC27, ZPR1, TMSB4X, WDR27, SLC35H1, RPL17-C18orf32, BBLN, C20orf96, SNORA78, CCNL2, PDCD4, SETD1A,
LOC100507564, DDX21, C6orf52, STING1, DHDDS, MIR658, MGME1, MRPS14, SNRPB, ITFG2, SSU72, VMP1, TIMM17A, SH3BGR, SCARNA2, PMM2, GPALPP1, IFI6, CEP89, MTFR1L, TM4SF19-DYNLT2B, BBS10, RNF166, B9D1, LRRC8C-DT,
ZFP69B, MYO18A, PSMB7, AP5S1, STAG3L4, C1orf35, NOAZFP, RAB29, MICOS10, COX8A, RBSN, DCAF6, SSR4, LOC100505876, ATP6V1G1, NDUFA3, ECSIT, SH2B1, NUDT9, SNHG32, GRPEL1, ZNF79, RPS13, MRPL24, RNASEH2A,
LOC100131564, CTCFL, BLOC1S5, ZNF428, CNST, CARD8-AS1, NOL10, DYNC1LI2, EMC10, STARD10, NEK9, EIF2A, THAP11, PRKN, ECM1, NIPAL1, ACD, HAUS4, HIGD2A, SMC4, BCAS3, ATG7, FHL2, BTRC, GOLGA2,
PGBD2, OPA1, TMEM214, DPY19L1, OXNAD1, FLVCR1-DT, CZIB, WDPCP, PCNA-AS1, FAM174A, DHX34, RGL2, DNA2, RBL1, SPINK4, PPIL2, MIR4754, SPOUT1, SIRT2, C6orf120, LAMTOR4, TMEM267, IMPDH2, SPOCD1, BET1,
TMEM100, ABCB8, TRIM14, IK, C4orf46, IARS1, C19orf48P, H4C2, LENG1, TRAPPC4, EXOSC1, TMEM181, IRF1, MICU1, ZNF248, XPNPEP3, PRCC, NAA80, TMEM186, H2AC20, HTRA2, WDR47, ATG12, GALNT5, RPL35A,
ZP3, TULP3, LIN37, METTL25B, TXNDC12, PAIP2, EXOSC3, RUSC1-AS1, CNPY2, RIBC1, EXD1, VPS26C, HSF2BP, CCAR1, TMEM14C, EIF3K, ZSCAN32, LOC728613, HNRNPH2, DDIT4, RPL13A, ZNF10, RBM23, ANAPC15, MRM3,
UQCC1, CLHC1, PDCD6, BRIX1, POLR2H, GARIN5A, NRDE2, TRIM52, LOC257358, TMEM144, RPSA, B3GALT4, ZNF17, RB1CC1, LOC93622, NUDCD1, TMEM248, SMG7-AS1, B3GAT3, H4C3, DNAJA3, PBK, CACYBP, PCM1, TAF12,
MRPL55, IPO11, SRP19, GAR1, KICS2, PKMYT1, EMC3, ZNF23, PRPF31, ZFP90, KATNA1, COQ10A, SNORA57, QPCTL, H2AC11, KRT8, ATP5F1D, BTD, CDK10, LETMD1, TSN, LOC100507250, SSBP1, PKP3, GEMIN7,
MIR4453, LRWD1, PPIE, POP1, SPAG5, CARD8, BORCS8-MEF2B, LEMD2, PPIH, PMS2P4, LARS1, UBXN8, UTP3, PIH1D1, SLC38A9, ZNF266, LOC100498859, DPH3, USP30, C1orf116, ACADVL, ALKBH2, RFC5, TMEM60, PPP2R5A,
ORC3, MRPS23, KIAA1191, UBL5, RPL37, LOC285540, WDR53, ZNF235, SRSF1, TTC21A, PEX14, HSD11B1L, ACTR10, LOC148413, ZNF862, VPS29, FERMT3, SYCE2, GDAP1, PRKAR2A, TXLNA, IFT70B, CFAP410, CSTF1, GALK2,
ZNF566, TRAPPC3, TYMSOS, PEAK3, ACTR3C, DSN1, ABCA7, CENPO, PINK1, VWDE, TIPIN, SNHG1, MIR3190, ZNF473, ZNF583, POLDIP2, EXOC2, RPL27, CSDE1, SNORA74B, STK4, IL10RA, MIR3618, TMEM222, NSFL1C,
BICRA, TTF1, CDCA8, DNAJB9, RIF1, PIGL, CC2D1A, ODAD3, CCDC25, MTFR1, IFT140, DDX39A, SURF6, ODR4, EOGT, CIAO3, EFTUD2, MRFAP1, LOC100506083, TTI1, EMC7, SFT2D2, POLR3B, CNPY3, CMPK1,
C19orf81, CFAP298, DGCR6L, FLJ40852, ZNF74, NBN, ACOT9, PSAT1, DPAGT1, CDC42, FDPS, UBFD1, VMA12, MMUT, H4C9, MRPL48, CTDSP1, BTBD19, NSL1, ZNF429, TIAL1, SGF29, TNFRSF21, ATP6V1F, GFI1B,
EIF3D, ARMC10, JAGN1, BRCA2, CFAP68, H2BC21, TFB2M, SOD1, SLC50A1, DDX47, CPT2, ZNF317, EHD1, BTK, HAX1, INTS9, ZFYVE27, LOC100134713, PXYLP1, DNAJC25, THUMPD3, ZNF425, CBR4, UBE2V2, SMPDL3B,
SFI1, PAN2, YIPF3, SRP54, LOC100289361, FAHD1, LOC100289230, TMUB2, BSDC1, ESS2, CSNK1E, PTS, AKR1A1, ZNF207, ABCA3, OTOP2, ST7L, DDHD2, CCDC137, GGACT, ZNF830, FBXL13, MPC1, FOXJ1, DHX15,
ZNF691, OXCT1, NUP133, SEPTIN7, SLC30A9, PPP2R3C, TMEM143, TNFRSF10B, U2SURP, CES2, NKAPD1, BRK1, EXOSC7, CREM, SMARCAL1, ZNF343, GPD1L, FBXL8, FLJ32224, BTG1, SLC2A1, CCDC174, RPA2, YTHDC1, CALM2,
SAR1B, TM2D1, LRRFIP2, TELO2, PPIL4, ARL2-SNX15, SNORD60, CSTB, OGFOD2, LYSMD1, ZMPSTE24, TCERG1, NFU1, DHPS, ZNF678, ZKSCAN8, MOSPD3, DCLRE1C, B2M, MRTO4, PDCD7, GNPAT, ATF6B, BRME1, NUP107,
MAP2K2, F2RL3, SLC61A1, DCP1B, TBC1D22B, SPSB3, RAC2, DDRGK1, PTPN7, HIRIP3, SERINC4, SNX17, CCT6A2P, UBE2D2, RPL38, THOC2, FIS1, ADCY10, ETFDH, DMAP1, A1BG, WRNIP1, CIAO1, IBA57, BCLAF1,
LOC401109, SLC75A1, LOC647323, FURIN, TRMT2A, PCID2, BUB3, EIF1AD, SEC23IP, NHLRC4, MAN2A2, CWC25, MTMR9, TRMT10C, MTERF1, UNC119B, MOB3A, TMCO1, RAB18, BTBD1, ENTPD3-AS1, PPARD, UCKL1, LTN1, SYNJ1,
TSEN54, ATL3, VPS50, TFAM, LOC254100, GPN3, SNHG12, FEN1, GMCL1, PSMC5, BCAT1, UNC13A, MMADHC, DAZAP2, CERT1, ZNF622, MIR3191, SWI5, LOC145783, MINDY3, BORCS7-ASMT, LOC100134229, PIGW, ZNF670-ZNF695, MYO19,
LOC100130557, UPF1, CRABP2, TINAGL1, POC5, RPF2, CHEK1, LOC100505702, LOC100507173, RNF113A, HOXC9, DARS2, SFT2D3, NFKBIL1, NDUFV1, AHI1, TFRC, DNAJC25-GNG10, NEURL2, MIR4738, GATD3, EIF3M, KBTBD4, ZNF461, H2BC5,
PRPF38B, LOC100287177, XPOT, LIAS, TSLIG3C, CCNE2, BCL7B, MKNK2, CCDC43, PHF20L1, CCT4, SLC8A2, CCT6B, EIF5A, MRPS22, SMC2, PHOSPHO2, POLH, PAXBP1-AS1, AGFG2, NISCH, GTSF1, RABGEF1, H2AC17, PC,
H2AC12, TAF13, TBC1D17, FLT3LG, CTR9, ZBTB40, KANSL3, ZNF3, NUDT5, SPAG5-AS1, COQ7, LOC100507377, FBXL9P, SLC35A3, SLC30A6, NDC80, SLC26A2, NDUFB7, METTL18, FAM133B, LRBA, LARGE2, NDUFS3, NAF1, CDC73,
IFT70A, USP36, RANGAP1, TAF9, ATP5MC3, OXA1L, NUFIP1, SETDB2, MGC2752, ZNRD2, MIEF2, ZNF563, RPN1, LOC285456, ANAPC1, SNX18, MED22, KBTBD3, TFG, PPAN-P2RY11, ATAD3A, SYCP2L, HACL2, PBLD, C11orf21,
LNPK, MIR4645, PHOSPHO2-KLHL23, CCDC28A, SMARCC1, PCNA, UBE2V1, PRPF4, MGST2, COLGALT2, SRD5A3, CRADD, ISYNA1, ZNF296, THAP9, PNPO, OTUD6B, SUPT7L, TET1, MRPL53, ITGA10, LOC100506233, PIH1D2, PANX1, TNFRSF12A,
H1-4, RCCD1, RCE1, TTC14, LOC100129387, MRPL49, HRCT1, LOC388553, RLN3, MAP1LC3B2, EID1, DUSP19, MIR4766, GATC, DCTN4, NUFIP2, SLC10A7, RAD1, E4F1, RSPH1, PCMTD1, ZNF140, ZSCAN12, LOC100859930, CCDC124,
DUS2, GPSM2, L3MBTL2, BLZF1, GSR, MIR1908, MKS1, UBASH3A, METTL26, UBE2T, RNF182, GDPD5, DUS1L, LOC440288, ALKBH4, LOC147727, RPS25, MED25, LOC100131496, DSCR4, HAUS2, NUP214, FADS1, C11ORF48, FEM1B,
RBM33, FASTKD4, CAB39L, RHAG, GLT8D1, DNAH7, PKLR, ATF7IP2, MAGOHB, CDHR2, RPL7A, ENO1-AS1, BLOC1S4, IFT172, EBP, MRPS10, PDIA4, JPX, H2AC25, CCAR2, ARV1, AIM2, FAAP24, MGC72080, VDAC3,
UTP6, DENND4B, CUTA, NDUFA11, UBOX5, SWT1, RPS10-NUDT3, RANBP2, DDA1, CAPN7, POLR1C, TMEM106B, DNAJC27-AS1, PUM1, CCDC154, MIR4736, TMEM250, RCC1L, EARS2, MTO1, GAPVD1, MANBAL, MR1, TRNAU1AP, TAGLN2,
PSMD9, EIF3I, TSC22D4, COX5A, PPM1G, EPC1, RUBCN, ACHE, TSG101, MIEF1, SP100, CSTF2T, BAGE5, TFPT, TATDN3, CITED2, TRMT11, UTP15, NECAP2, GLA, TSNAX-DISC1, DDX1, PSMC2, SRCAP, THAP5

Gene list: eGFP-HDAC8 K562 hg19
